microRNA set: ribonucleoside triphosphate phosphatase activity (GO:0017111)
Species: Mus musculus
Database: miEAA, GO Annotations indirect mature

microRNAs (24):
- mmu-miR-1187
- mmu-miR-1198-5p
- mmu-miR-124-3p
- mmu-miR-125b-2-3p
- mmu-miR-125b-5p
- mmu-miR-149-5p
- mmu-miR-17-5p
- mmu-miR-181a-5p
- mmu-miR-19b-3p
- mmu-miR-224-5p
- mmu-miR-24-3p
- mmu-miR-26a-5p
- mmu-miR-3065-5p
- mmu-miR-3473d
- mmu-miR-466a-5p
- mmu-miR-466d-5p
- mmu-miR-466e-5p
- mmu-miR-466i-5p
- mmu-miR-466k
- mmu-miR-466l-5p
- mmu-miR-466p-5p
- mmu-miR-511-3p
- mmu-miR-674-5p
- mmu-miR-758-3p
